ZNF486 (zinc finger protein 486)
Homo sapiens, ChEA3 tissue library, ovary

Content: genes co-expressed with the factor in samples of this tissue

Co-expressed genes (300):
ZNF14, CTC-421K24.1, AGGF1P5, OR8B8, AC097463.1, ZNF850, OR1D3P, RP11-195C7.2, CSNK1A1L, RPS20P5, SAPCD2P2, HNRNPA1P59, HLA-DPA3, EIF4E3, YWHAZP2, RP11-632K21.7, RP11-46P12.1, TMEM132C, AC097533.1, RP11-65B23.3, NUDT6, TEKT4, OTX1, FBXO43, ZNF626,
POC1B-GALNT4, EIF2S3B, CNGA3, ASNSP6, RP4-799P18.5, RP11-366M4.14, ZNF440, PPEF2, MAGT1, KLHL24, PARP1P1, TRAV1-2, ZNF470, ZDHHC13, LINS1, RP11-428F18.2, NDUFB1, DNAJB8, NDUFB5, NRSN1, ACAP2, EIF4A2, KYNUP2, MFN1, TM2D3,
HMGB1P38, LETMD1, ZNF506, SLC44A1, AC009060.1, PLCG2, AC011515.2, AC005086.3, R3HDM2P1, ADIPOR1P1, USP28, TPRX1, TMEM165, ERP29P1, RPL10P5, ATP1B2, PHETA2, ZNF709, TMEM106B, TMEM167B, TFDP3, RP11-234B24.5, YIPF4, ZNF354B, COA8,
MBOAT1, MTCYBP10, SLC11A2, RNF2, PAGE4, ZNF737, MTND2P26, CTC-260E6.9, ARFGEF2, RMND5A, ZNF627, MARK2P4, ZNF844, ALMS1, POLR1HASP, MYCL, ASS1P7, CYP4X1, ZNF136, PCMTD1, H1-2, PRPS1P1, ZNF252P, OR8G7P, PATJ,
APPL1, ZNF101, CPNE3, UNK, ZBTB10, CTB-159G17.4, RP11-115M14.1, RP11-1012A1.7, FEM1B, ZYG11B, ZBTB44, AHR, AC069213.4, SLC35A3, PLLP, HIPK3, ZNF493, ZNF623, PPP4R2, RP11-472E5.3, MTCYBP12, DCUN1D1, L2HGDH, FAF2, VPS53,
B3GALNT1, PHC3, SUSD3, ZNF445, OR7K1P, OR5BC1P, IGHV3-20, RTP4, MTND4P32, SCAF11, LPCAT2, YAF2, TNFSF10, SCAI, OR2T35, SERP1, GLRX5, DOCK7, ZNF266, RP5-1050K3.3, ZNF426, NIPAL2, HBP1, DCAF10, MTCO1P49,
ZNF800, NPL, METTL2B, CICP23, CTSLP2, SFT2D2, PCNP, ZNF43, ZNF564, ALG10B, YEATS2, ATL3, PRB4, CP, WASF5P, ZNF254, ZNF681, GOLM2, ODCP, APOL6, PCSK5, MAT2B, HNRNPA1P54, ZNF268, C21orf91,
LIMK2, TMEM67, TMEM68, FBXL5, HOMER2, SAMD13, KANSL1L, H1-3, CDC37P1, OR8B10P, TMSB4XP8, SLC5A1, ZNF548, ST6GAL1, C8orf76, RASEF, GAPDHP61, SLC33A1, UBR2, CTD-2192J16.17, MAPK8, KIAA1328, ADAMTSL3, LMBRD2, GBP4,
ZNF451, CTB-179I1.1, CFB, EFHC1, ZNF891, BLOC1S6, ZNF772, DPY19L4, PPP4R3B, CTD-2345M20.2, SYAP1, CCDC125, AFTPH, TFEC, ZNF639, CDKL5, REST, BNIP3P8, BMPR1A, ZNF148, SLC68A1, MRPL22P1, ZNF32, RPAP2, IL1RAP,
RCN2, EIF2AK2, LCOR, APBB3, CLN5, CTA-369K23.1, RICTOR, APOL4, SACK1A, HEATR5A, RIF1, XIAP, HOOK3, POLR1B, USP37, MIPOL1, DENND1B, FZD6, FZD3, PDE12, CFAP69, PCMTD2, HLA-DQA1, CT476828.21, CT476828.5,
ZNF826P, STK3, AC093826.1, USP33, CBX1P5, ZNF519P1, CHL1, TTC39B, AC009977.1, LYPD1, LPAR3, IDH2, RP11-775E10.1, ARHGAP5, ARPC5, FMO10P, MSR1, ZNF322, KLRD1, SOD2, PIAS2, CTD-2245F17.3, IFIH1, BRWD1, ZNF200,
EDNRA, RPS7, TAP1, ZNF543, HYKK, ZNF561, ACADSB, DIPK2A, EHF, FSIP2, EPM2AIP1, OPHN1, ZNF93, ZNF66, ZNF443, ZNF562, OSBPL10, ATL2, PPM1A, LDHAL6CP, MPP7, AQP5, MTND2P18, RP11-59E19.3, PLEKHF2
